# SST+ PRRT4+ Layer 1-2 GABAergic Neuron CL0000617

Organism: Homo sapiens
Source: Enrichr library Azimuth Cell Types 2021
Set type: marker genes of a cell type
Resource: https://azimuth.hubmapconsortium.org/

Genes (10):
- ARHGAP10 (Rho GTPase activating protein 10)
- CALB1 (calbindin 1)
- HPGD (15-hydroxyprostaglandin dehydrogenase)
- ITPR2 (inositol 1,4,5-trisphosphate receptor type 2)
- PDE4B (phosphodiesterase 4B)
- PENK (proenkephalin)
- PRRT4 (proline rich transmembrane protein 4)
- SST (somatostatin)
- STK32B (serine/threonine kinase 32B)
- ZNF385B (zinc finger protein 385B)
